rDNA protrusion
Aspergillus nidulans FGSC A4, Gene Ontology annotations

Any of the tandem arrays of rDNA localized at the periphery of the nucleus and protruding into the nucleolus, and associated proteins. May be visible as a single or double spot by DAPI staining.

Identifier: GO:0030875
Synonyms: ribosomal DNA protrusion
Parent terms: is a cellular anatomical structure; part of nucleolar chromatin
Aspect: cellular component
Evidence codes: IEA electronic annotation

Genes annotated directly (1):
- ANIA_06070 (MCM DNA helicase complex subunit MCM4): is active in, IEA
